chr11 69635400 69663125
Mus musculus, miEAA, miRBase Cluster precursor

microRNAs (2):
- mmu-mir-467f
- mmu-mir-1934
